Organism: Homo sapiens
Source: miEAA, NPInter mature

microRNAs (68):
hsa-miR-924, hsa-miR-129-2-3p, hsa-miR-204-5p, hsa-miR-3152-3p, hsa-miR-548a-3p, hsa-miR-377-3p, hsa-miR-384, hsa-miR-509-3-5p, hsa-miR-587, hsa-miR-921, hsa-miR-214-3p, hsa-miR-548f-3p, hsa-miR-885-3p, hsa-miR-3159, hsa-miR-548g-3p, hsa-miR-323b-3p, hsa-miR-509-3p, hsa-miR-936, hsa-miR-32-3p, hsa-miR-200c-3p, hsa-miR-607, hsa-miR-655-3p, hsa-miR-449c-3p, hsa-miR-331-3p, hsa-miR-153-3p,
hsa-miR-27b-3p, hsa-miR-4307, hsa-miR-22-3p, hsa-miR-374b-3p, hsa-miR-556-3p, hsa-miR-183-3p, hsa-miR-466, hsa-miR-1258, hsa-miR-646, hsa-miR-27a-3p, hsa-miR-627-5p, hsa-miR-31-3p, hsa-miR-342-3p, hsa-miR-4287, hsa-miR-374a-3p, hsa-miR-148a-3p, hsa-miR-4274, hsa-miR-1178-3p, hsa-miR-4304, hsa-miR-200b-3p, hsa-miR-429, hsa-miR-1827, hsa-miR-202-3p, hsa-miR-4276, hsa-miR-548o-3p,
hsa-miR-548e-3p, hsa-miR-148b-3p, hsa-miR-433-3p, hsa-miR-1245a, hsa-miR-4253, hsa-miR-217-5p, hsa-miR-338-3p, hsa-miR-650, hsa-miR-505-3p, hsa-miR-211-5p, hsa-miR-337-3p, hsa-miR-4311, hsa-miR-877-3p, hsa-miR-4303, hsa-miR-622, hsa-miR-1304-5p, hsa-miR-125b-2-3p, hsa-miR-3160-3p

microRNA set: LEPR
